GO term: carboxy-terminal domain protein kinase complex
Species: Saccharomyces cerevisiae S288C
Database: Gene Ontology annotations
Description: A protein complex that phosphorylates amino acid residues of RNA polymerase II C-terminal domain repeats; phosphorylation occurs mainly on Ser2 and Ser5.
Identifier: GO:0032806
Synonyms: CTDK complex
Parent terms: is a nuclear protein-containing complex; is a serine/threonine protein kinase complex
Child terms with annotated genes: transcription factor TFIIH holo complex (11); cyclin/CDK positive transcription elongation factor complex (4)
Aspect: cellular component
Evidence codes: IPI physical interaction

Genes annotated directly (3):
- CTK1 (cyclin-dependent serine/threonine protein kinase CTK1): part of, IPI PMID:11118453
- CTK3 (Ctk3p): part of, IPI PMID:11118453
- CTK2 (Ctk2p): part of, IPI PMID:11118453

Further genes annotated to more specific terms (12):
SSL2, TFB3, CCL1, KIN28, TFB6, TFB4, RAD3, BUR2, TFB2, TFB5, TFB1, SSL1
